Paenarthrobacter aurescens TC1: curated Gene Ontology annotations
Source: UniProt-GOA
Evidence codes: ISS sequence or structural similarity

glycerol metabolic process (biological process, GO:0006071)
- glpK (Glycerol kinase): involved in, ISS

glycerol kinase activity (molecular function, GO:0004370)
- glpK: enables, ISS
